# SALL2 (spalt like transcription factor 2)

Organism: Homo sapiens
Source: ChEA3 tissue library, endocrine glands
Content: genes co-expressed with the factor in samples of this tissue

Co-expressed genes (300):
ATXN7L3B, OS9, UNC119B, GALNT11, TEX261, CDC50B, PRSS44P, RAI2, TJP3, ASMTL, DIPK1B, AC241585.1, AKTIP, TMEM9B, FAM181A, ANXA9, CDH1, CROT, PRSS16, DYNLRB2, RALGPS1, AC078899.4, ZBTB4, INPP5J, EPCAM,
AC068279.3, CBX7, ABCA3, RGP1, SPINT2, SEPTIN2, RNF38, SMO, SELENON, BCR, TMEM125, C1orf210, IFT70A, ZNF204P, EFS, SMPDL3B, CSRP1, ABHD16A, C6orf47, PRUNE1, TMEM129, EIF4E3, PRSS8, SPRYD3, BET1L,
GRHL2, ZBTB45P2, CTD-2331H12.5, EXD2, NDFIP1, RP13-726E6.2, CDS1, WDTC1, ODAD4, NAP1L2, DDR1, OVOL1, SLC30A5, FURIN, ABO, RP11-611L7.2, LIAT1, IRF6, RAB43, MIPEP, MAN2A2, BBOF1, CR392000.1, TMEM128, DTNB,
KDF1, ZMYND11, TRIOBP, FIGNL2, MTURN, DLG3, ZNF32, PCBP1, MMP15, SLIT3, IQCH, SLC25A23, ZBTB45P1, RIBC2, MLEC, RHOBTB2, TXNDC11, TSPAN33, AF186192.5, KRT18P34, KRTAP5-2, COBL, CHMP6, ENSA, C16orf46,
TUBBP5, AP1M2, RPL23AP42, GPR27, ZNF219, ISY1-RAB43, MDC1, KCNJ11, RP4-631H13.6, FAM90A2P, NUPR2, SACK1H, FAM168A, GPR107, PLEKHB1, CPLANE2, RP11-250H24.2, SMAD1, RCAN2, GFOD3P, NT5C1B, GRIK5, SMARCA2, CD9, TCP10L,
PDXDC1, TAPBPL, ADGRL1, ZFP41, C16orf96, C1QTNF3-AMACR, NEURL4, ENPP5, AC006449.1, AC006449.2, DNAJB2, AKAP3, RP11-434D2.9, LIMK2, FAM8A1, IK, XPC, MYH14, LMO7, PAIP1, NMNAT3, RP11-204M4.2, RAB25, RIPK4, TCEAL2,
ZNF512, ZC3H7B, RP11-89K11.1, KIF1C, CUX1, RP11-307N16.6, ZER1, ABTB3, HEBP1, RCAN3, RUSF1, IQCE, RETREG2, PTPN21, HMGN4, SACM1L, FKBP4, SORD2P, NUDT3, ARHGEF5, FAM13A, RIMS4, NUMA1, NUS1, TEF,
PCBP2, RTN3, C14orf93, CAMSAP3, MAPK15, JAG2, HCAR2, OR2A9P, TCEAL3, C16orf89, ARHGEF35, TNK1, STUB1, ZNF664, CCDC183, WWOX, HCAR3, ILDR1, ORMDL3, AC213203.1, FAM231D, SLC24A3, FAAH2, RP11-248C1.3, ZNF22,
KIAA0040, NUCB1, LMNTD2, AC245100.1, FHDC1, TOM1L2, FAM187A, CCNI, GOLGA8O, ARL1, KHDRBS2, PBX2, MEI4, ZBTB42, SH3BGRL2, PNMA6A, ATP9A, RAB11B, CCDC25, ANO7L1, ENPP4, MYG1, CCPG1, CYB561, SLAIN1,
PEX5, CDC14B, HTATSF1, C5orf67, CBY3, ESAM, PICK1, NT5DC1, SFTA3, R3HDM2, AKAP1, TMEM141, MAL2, RP5-1187M17.10, REEP5, CIMAP3, EIF2B2, XXCOS-LUCA11.5, RAB5B, AFAP1L2, MAP7, AMIGO1, RP11-119D9.4, SPECC1L, NME5,
PRKCQ, C11orf52, SIX5, RP6-24A23.6, XXBAC-BPG181B23.6, PINK1, PPP1R9B, PRR12, MYCN, DUSP22, API5, RP11-949J7.8, FAM86C1P, MT1DP, YLPM1, CYP39A1, ADIRF, ZFP36L2, TMC3, HIRA, TTC9, PBXIP1, ANO1, ZNF337, REP15,
ANXA7, DMRT3, HSPA1L, FBXW4, NALF2, ERLIN2, SSPN, TMEM37, TM9SF2, GJA5, TTC36, CTD-2514C3.1, RP11-763B22.3, TDRD5, GJD3, ATP6V0E2, MVB12B, PATZ1, KRTAP5-11, TMEM62, IP6K3, RP11-266K4.1, STIM1, RP11-274B21.12, AC007875.2
